Organism: Homo sapiens
Source: Enrichr library Reactome 2022
Set type: genes taking part in a curated pathway
Resource: https://reactome.org/download-data

Genes (52):
NCBP1 GEMIN7 WDR77 PHAX NUP205 NUP58 SNRPB CLNS1A NUP160 GEMIN4 NUP43 POM121 GEMIN2 SEH1L NDC1 GEMIN6 NUP210 DDX20 NUP35 NUP214 NUP88 NUP42 SNRPD2 SNRPF NUP62
TPR NUP54 NUP37 NUP107 NUP85 NUP93 NUP188 SNRPE SEC13 NUP133 AAAS GEMIN5 NUP98 LIN9 SNUPN PRMT5 SMN1 RANBP2 SNRPD3 SNRPG POM121C NUP153 RNASE7 NUP155 NCBP2
NUP50 GEMIN8

Gene list: Metabolism Of Non-Coding RNA R-HSA-194441
